Megalopapilla
Homo sapiens, Human Phenotype Ontology gene annotations

A congenitally anomalous enlarged optic disc (surface area greater than 2.50 square millimeters). It is considered to be a normal variant without physiological defects.

Identifier: HP:0034302
Parent terms: is a Abnormal optic disc morphology

Genes with this phenotype in their diseases (1):
- CSPP1 (centrosome and spindle pole associated protein 1): Joubert syndrome 21 (OMIM:615636, 1/19)
